ZFHX4 (zinc finger homeobox 4)
Homo sapiens, ChEA3 tissue library, pancreas

Content: genes co-expressed with the factor in samples of this tissue

Co-expressed genes (300):
SLC5A12, RP11-368J22.2, CSDC2, BNC2, CAMK2A, PLEKHG4B, TMEM35A, TFAP2B, ZIC3, FAT4, GRID2, ADGRB2, CNTN2, AC111200.7, VGLL3, PAX3, EVC, HCRTR2, SEMA5B, CCDC177, SORCS2, TMTC1, BASP1, OR5A1, OPN1MW,
ZNF423, HHIPL1, FBLN1, OR1AA1P, STARD9, CAMKV, ADGRD1, EFEMP2, HHIP, MOXD1, CHRNA4, SCHIP1, PRDM6, CCN5, SPSB4, GOT1L1, RP11-72K17.1, CACNA1G, NPR3, NRXN2, CLCNKB, BOC, PRDM13, COL8A1, OLFML1,
NRXN3, HECW1, AC104389.31, KRT43P, SOHLH1, PCDH18, HIF3A, SDK2, SHANK1, GALNT17, PLP1, DCN, PTN, AWAT2, SYN3, SHISA3, AC021876.4, STUM, SRRM4, TRPS1, MAGED4, DLX5, CDC27P1, ZNF445, LUM,
OPN1MW2, GSTM2, FAR2P1, RPS3P1, ARL10, SLC34A1, AP005901.1, RSPO2, MPP4, TRPM8, SLC6A5, MTND4P8, MARK2P12, WTIP, PLXNA4, PTH1R, PTPRS, SOHLH2, RP11-557C9.1, PURG, PCNAP1, PKNOX2, CHRNA7, RNF112, TPPP2,
MTND6P17, PCOLCE, MFAP2, ATP2B2, FOXN1, PCDH11X, MYOZ3, RP11-807H22.5, ITGA11, CORIN, RPL31P40, CECR2, OR10G4, PES1P1, LDHAL6DP, RFX4, MESTP3, OLFML3, BX004987.1, RP13-147D17.1, SLC22A8, MXRA8, ABCG4, MAB21L2, CCNYL2,
RP11-767C4.1, RPL32P35, FAT1P1, SKIDA1, GOLGA2P11, COL11A1, CCDC144NL, GRIK3, OR6C65, DACT3, MASP1, ZIC1, DNAH11, MOV10L1, MEX3B, CHAT, GOLGA6L4, EXTL1, ARHGAP28, RP11-72I2.1, P3H1, ARMC9, RP11-478B11.2, EEF1GP7, NTRK3,
HAND2, ARHGAP22, LOXL1, ARK2C, SLC12A3, RP11-277J24.1, CHML, CACNB4, SSX1, ADAMTS7P1, CSPG4P10, CYP46A4P, CYP4A22, EPHA7, AC060834.2, MRPL42P6, CSPG4P12, OR10G9, CDKL5, GOLGA2P7, FBLN2, RP11-224O19.4, THY1, RP11-546B8.6, NXNL2,
TOGARAM2, ZNF519, RP11-746P2.6, RP13-644M16.2, PRELP, RP11-406H23.5, CTD-2517O10.5, KLF8, PCDHA4, RPS17P14, FGF13, ANKRD30BL, NCAN, HAND1, ASPG, PRELID3BP8, TNNI1, OTP, IGFL4, LBX1, PRDM9, CDH8, CABP2, RP11-672A2.7, KB-1562D12.3,
TMEM200B, RP11-231N9.1, LECT2, TTC34, SLC22A25, NREP, CPN2, RP11-151G12.2, KLK2, DYNAP, EPHA3, GALNT16, HELB, DLGAP1, RP11-726G1.1, POU3F4, CECR7, LILRB5, PLA2G2F, OR11A1, LRRN2, RGS8, ERVW-1, HMCN1, DPYSL5,
POU3F3, ARHGEF10, SPEG, UNCX, ZIC4, SLC2A5, EPHB1, TPCN2, HOXD3, RGR, GADL1, KIAA2012, RP11-717A5.1, MEGF10, DPPA2, FOXN4, C4BPB, CNTNAP1, RP11-152F13.13, LRRC4B, RP11-320N7.1, C8orf34, DEFB135, RP11-707G14.8, SSPOP,
OR5AM1P, RBMS3, KCNMB1, CFHR5, HPSE2, SUCLG2P4, AC008072.1, MYO15A, RTKN2, SLC14A2, OTOF, CYB5R5, CHRD, GNB4, CICP11, EVX1, RHOXF1P2, SULT1C5P, PIEZO2, KLRD1, AKR1B15, SSX6P, FRMD4A, HLA-L, FBXO44,
ANKLE1, CTB-20D2.1, AEBP1, DZIP1, APOL4, GSX2, JPH4, SLCO1A2, ACSM2A, ADAMTSL1, TAFA5, MGARP, KCNB1, RP11-10O17.1, GRIN2B, EFS, SSC5D, MYORG, GALR1, SCN1A, RGMA, RP11-169L17.3, IRS4, AL023806.1, CYP2A7
